Set: PMC12227274-CUP-52-523-s001.pdf-0-CUX1_CUX1
Species: Homo sapiens
Database: Harmonizome dataset Rummagene Transcription Factor Associations 2026
Study: PMC12227274
Set type: transcription factor
Association: gene-transcription factor associations from automated text-mining of biomedical literature
Measurement: association by text-mining

Genes (29):
- EML4 (EMAP like 4)
- EPHA3 (EPH receptor A3)
- E2F3 (E2F transcription factor 3)
- EIF4A2 (eukaryotic translation initiation factor 4A2)
- EED (embryonic ectoderm development)
- DNMT3B (DNA methyltransferase 3 beta)
- CXCR4 (C-X-C motif chemokine receptor 4)
- EPHA5 (EPH receptor A5)
- EPHA7 (EPH receptor A7)
- EGFL7 (EGF like domain multiple 7)
- DIS3 (DIS3 exosome endoribonuclease and 3'-5' exoribonuclease)
- DNAJB1 (DnaJ heat shock protein family (Hsp40) member B1)
- DHX15 (DEAH-box helicase 15)
- EPHB1 (EPH receptor B1)
- CYLD (CYLD lysine 63 deubiquitinase)
- DDX41 (DEAD-box helicase 41)
- DICER1 (dicer 1, ribonuclease III)
- EIF4E (eukaryotic translation initiation factor 4E)
- DCUN1D1 (defective in cullin neddylation 1 domain containing 1)
- EPCAM (epithelial cell adhesion molecule)
- DNMT3A (DNA methyltransferase 3 alpha)
- DDR2 (discoidin domain receptor tyrosine kinase 2)
- EP300 (EP300 lysine acetyltransferase)
- DOT1L (DOT1 like histone lysine methyltransferase)
- DNMT1 (DNA methyltransferase 1)
- EGFR (epidermal growth factor receptor)
- EIF1AX (eukaryotic translation initiation factor 1A X-linked)
- ERBB2 (erb-b2 receptor tyrosine kinase 2)
- DAXX (death domain associated protein)
